Testis-specific serine kinase 2 (TSSK2)
Therapeutic Target Database, literature-reported target

Gene: TSSK2
Synonyms: Testis-specific serine/threonine-protein kinase 2; TSSK-2; TSK2; TSK-2; Serine/threonine-protein kinase 22B; STK22B; SPOGA2; DiGeorge syndrome protein G; DGSG; DGS-G
EC number: EC 2.7.11.1
Function: Testis-specific serine/threonine-protein kinase required during spermatid development. Phosphorylates TSKS at 'Ser-288' and SPAG16. Involved in the late stages of spermatogenesis, during the reconstruction of the cytoplasm. During spermatogenesis, required for the transformation of a ring-shaped structure around the base of the flagellum originating from the chromatoid body.

Drugs by highest clinical status
Investigative: PMID24900538C2c (inhibitor)
